Organism: Mus musculus
Source: MSigDB 2026.2.Mm, Mammalian Phenotype Ontology

Members (173):
Tlx3, Tcf21, Fgfr2, Dis3l2, Slc17a6, Abca3, Nipal3, Tmtc3, Igf1, Dph1, Erbb2, Gskip, Insm1, Wnt7b, Foxg1, Epas1, Tars1, Lgr5, Phf14, Rnf213, Met, Slc23a2, Mapk8ip3, Skor2, Spag17,
Olig3, Inpp5d, Meg3, Cpeb2, Wnt5a, Pdpn, Hhip, Phox2b, Nrg1, Tmem38b, Thap11, Pdgfa, Dbx1, Jarid2, Col25a1, Rspo2, Snap25, Mia3, Fbxo45, Trps1, Adamtsl2, Ep300, Atp1a2, Clcn7, Rcn3,
Tbce, Grin1, Rhot1, Mylpf, Pax6, Lmnb1, Nell1, Carm1, Sp3, Xrcc2, Atf2, Pth1r, C9orf72, Ecel1, Fst, Ybx1, Nmnat2, Fgf9, Slc5a3, Cebpa, Zeb1, Dhcr7, Sox5, Pou3f1, Morf4l1,
Ccn2, Bmper, Pdgfra, Vamp5, Sox10, Egfr, Adam17, Itgb4, Snx5, Isl2, Erbb3, Hspa5, Irx1, Zswim8, Nubp1, Madd, Pkdcc, Ihh, Musk, Sfn, Prdm16, Gnb1, Kif1b, Sftpb, Yy1,
Top2b, Nkx2-1, Cilk1, Pdgfb, Lmnb2, Igf1r, Adra2b, Foxm1, Myf5, Flnc, Nfib, Fbn1, Oga, Igf2r, Pthlh, Mapk6, Celsr3, Mycn, Eif4e2, Cacna1a, Robo1, Clip3, Tbx1, Stim1, Hat1,
Hells, Ripply2, Fendrr, Mafb, Acan, Col27a1, Pcmt1, Atp2a1, Runx2, Lrp4, Uncx, Slc5a7, Foxc1, Gcn1, Lrp2, Cadps, Ptbp2, Col11a1, Sox6, Lyz2, Mks1, Hspg2, Caprin1, Pkhd1, Clp1,
Hoxa1, Tcof1, Elk3, Nr3c1, Cux1, Mcrip1, Raf1, Slc32a1, Tie1, Mymx, Th, Pbx3, Ryr1, Fbxw7, Slc12a5, Gyg1, Polb, Crppa, Ndst1, Bag6, Myog, Glce, Atoh1

Gene set: MP_DECREASED_RESPIRATION
decrease in the movement of gases into and out of the lung
Exact source: MP:0014274
